virus tail
Homo sapiens, Harmonizome dataset COMPARTMENTS Text-mining Protein Localization Evidence Scores

Part of the virion that may be used to recognize, attach and inject the viral genome and accessory proteins into the host cell. (Gene Ontology, GO_0098015)

Set type: cellular component
Association: protein-cellular component associations from automated text-mining of biomedical literature
Measurement: association by text-mining

Genes (108):
RABGGTB, PDCD7, TBX6, KLF4, CHRD, MPLKIP, CHODL, PPP1R2, GP5, OR10K1, ZFP42, DNAJB13, ERI2, MNX1, ATOH7, KAT6A, TBX5, DOCK7, CD79A, AKAP4, SELENOH, ITGAD, LMLN, AKAP5, ERH,
NANOG, DLX3, MYLK2, PIP, GNAZ, PITX3, NOG, PRKAR1A, CDH3, WRNIP1, CD151, LHX2, EDN2, POU4F2, PLVAP, FOXH1, FHL1, SRCIN1, AMT, MYO9B, PCYT1A, RNMT, NOTO, HPGD, F9,
EOMES, HRG, BRD3, TTPA, TCL1A, DHFR, NKX2-5, MYRF, IL31RA, MPI, RAB43, ATP6AP1, SALL4, KAT2A, S100A10, CCNC, TYMS, ETS2, NDRG1, DLX5, SRPX2, SOX2, GATA4, OTX2, SRRM2,
FGFR1, SELP, INS, USP9X, NPTN, SERPIND1, C1R, EDN3, SORD, FUT4, TP63, ARHGAP18, CDK8, HOXA9, MYO1B, STARD13, BMP4, FRY, ITGA3, FGF8, TXNRD2, ACHE, F3, ERI1, TRIM37,
AVP, NR0B1, MYO1A, MEF2C, MYOCD, F2, ISL1, MYH6
